Organism: Mus musculus
Source: Mouse Genome Informatics, Mammalian Phenotype annotations of single-gene genotypes

Genes whose perturbation gives this phenotype (5):
- Ccr6 (C-C motif chemokine receptor 6): Ccr6<tm1Lira>/Ccr6<tm1Lira> PMID:10843382
- Rc3h1 (RING CCCH (C3H) domains 1): Rc3h1<san>/Rc3h1<san> PMID:23451046
- Ptprc (protein tyrosine phosphatase receptor type C): Ptprc<tm1Mak>/Ptprc<tm1Mak> PMID:9725213
- Lck (lck proto-oncogene, Src family tyrosine kinase): Lck<tm1Mak>/Lck<tm1Mak> PMID:9725213
- Pigr (polymeric immunoglobulin receptor): Pigr<tm1Ohw>/Pigr<tm1Ohw> PMID:15770700

Further genes annotated to more specific terms (15):
Abcb1a B2m Btnl1 Btnl6 Ccl25 Ccr10 Ccr9 Cd247 Gpr18 Ikzf1 Il15 Il15ra Il2rg Tcra Tcrd-V1

Phenotype: abnormal intraepithelial T cell number
reduced number of T cell present in columnar epithelia such as in the gastrointestinal tract; intraepithelial T cells often have distinct developmental pathways and activation requirements
Identifier: MP:0008895
Synonyms: abnormal IEL number; abnormal intraepithelial lymphocyte number; abnormal intraepithelial T-cell number; abnormal intraepithelial T-lymphocyte number
Parent terms: is a abnormal T cell number; is a abnormal intraepithelial T cell morphology
Child terms with annotated genes: increased gamma-delta intraepithelial T cell number (2); decreased gamma-delta intraepithelial T cell number (15)
